Organism: Homo sapiens
Source: Harmonizome dataset GO Biological Process Annotations 2015
Set type: biological process

Genes (23):
APEX1, DNA2, FEN1, LIG1, PCNA, POLA1, POLA2, POLD1, POLD2, POLD3, POLD4, POLE, POLE2, PRIM1, PRIM2, RFC1, RFC2, RFC3, RFC4, RFC5, RPA1, RPA2, RPA3

Gene list: telomere maintenance via semi-conservative replication
The process in which telomeric DNA is synthesized semi-conservatively by the conventional replication machinery and telomeric accessory factors as part of cell cycle DNA replication. (Gene Ontology, GO_0032201)
Link: http://amigo.geneontology.org/amigo/term/GO:0032201
